Gene group: Unclassified aldehyde or oxo oxidoreductases, nad or nadp as acceptor (OXRAONAD-U)
Species: Drosophila melanogaster
Database: FlyBase gene groups
Identifier: FBgg0001626
Parent terms: subgroup of Aldehyde or oxo oxidoreductases, nad or nadp as acceptor (OXRAONAD)

Members (5):
CG15717, CG17896, CG2336, P5CS, Ssadh
